RIMS3 (Homo sapiens): relations recorded in curated interaction databases

RIMS3 interacts with BANP (IntAct/BioGRID) [PMID 24722188]; BCL2L2-PABPN1 (BioGRID) [PMID 32296183]; COMT (IntAct) [PMID 32814053]; CREB3 (IntAct/BioGRID) [PMID 21516116]; GJA5 (IntAct/BioGRID) [PMID 21988832]; HLA-A (IntAct) [PMID 32814053]; KAT5 (IntAct) [PMID 32814053]; LMO3 (IntAct) [PMID 32814053]; MEOX2 (BioGRID) [PMID 32296183]; PECAM1 (IntAct) [PMID 32814053]; PICK1 (IntAct/BioGRID) [PMID 32296183]; POTEF (BioGRID) [PMID 33961781]; RIMS1 (BioGRID) [PMID 33961781]; RIMS2 (BioGRID) [PMID 33961781]; SETDB1 (IntAct) [PMID 32814053]; TRIM54 (IntAct/BioGRID) [PMID 31391242]; VIM (IntAct) [PMID 32814053]; YWHAG (IntAct/BioGRID) [PMID 28514442, 32814053, 33961781]; ZDHHC17 (IntAct) [PMID 24705354].